Transcription factor: TCF21 (transcription factor 21)
Species: Homo sapiens
Database: ChEA3 tissue library, fibroblast
Content: genes co-expressed with the factor in samples of this tissue

Co-expressed genes (300):
HGF, FGL2, EYA4, SLITRK6, ADAMTS8, RIPOR3, TBX2, COL4A5, TSPAN12, QSOX1, WFDC1, GPR37, DDX43P3, IL4R, EFCC1, MCAM, ABCC4, OR10Q1, COLEC10, PLAT, TEK, EPAS1, A2M, PKDCC, PITPNM2,
HBBP1, DENND2A, FOXF1, PITX1, PCDHB6, OR7E47P, LTBP1, ABCC1, PCDHB7, ST3GAL1, NSG1, GRK5, LTBP4, DLL4, HS6ST1, NID2, TMEM176A, PDE5A, CYGB, LBH, TRABD2A, NR2F1, NKX2-3, IGFBP5, LYPD1,
TRPA1, TMTC1, LAMB1, SGIP1, HIPK2, CSGALNACT1, SLC4A4, ETS2, TGM2, WFS1, KSR1, BMP4, TNFRSF19, RGS18, DRP2, TMEM176B, FOXL1, THSD4, KCNF1, STAMBPL1, GTF2IP4, SHC3, RASSF2, P3H2, BDKRB2,
MGAT5, RELN, EDNRB, NEO1, SMPDL3A, PAMR1, PXDN, ACO1, SLC25A29, BDKRB1, ADAMTS19, PCDH18, PLD3, SLC2A13, SLC26A6, LPAR1, RFTN1, SHISA3, GABARAPL1, SCN7A, PGD, NALF1, DNAH5, ADAMTS7, CYRIA,
PCSK6, NPY, TBXAS1, CHRM2, VWA5A, TBC1D3F, ADAMTS7P1, HOXB3, APBA2, DTX4, FAM20C, MANBA, FNDC3A, LPAR3, ICAM5, PCDHGB1, GK, TRBV7-2, HEBP1, TM4SF1, EPB41L2, TMEM35A, KLHL5, CSDC2, TFPI2,
SOX5, ITGA8, ARHGAP28, PLEKHO1, DOCK4, SPRY1, LIF, ERFE, MCC, MAGED4B, HSD17B2, PLK2, TBC1D3E, NAXD, CCND3, GGT1, MAN1C1, SNCAIP, BAMBI, LDB1, DKK3, TWSG1, TSHB, SMAD3, IL16,
CPED1, TAMALIN, ANGPT1, CRELD1, SOX6, PTGER2, SFRP1, GPSM1, HOXB6, KRTAP17-1, GRAMD4, GBX2, SH3RF3, LGALS3BP, SEMA3F, ALDH2, ASL, MAGED2, STOM, COL14A1, SCN3A, ITGA1, PLAU, MFAP4, P3H1,
BMP2, PHLDA1, SVIL, PTGS1, SMOC1, SLC35B2, F2R, BEND3P2, GCLC, RASGRF2, SLC39A13, RTL8C, LRCH4, LRRC17, PCDHGA7, TAC3, ACSL4, GALNT5, CSRP1, PLEKHO2, FRY, GPCPD1, SERINC2, FZD6, TPST1,
ABHD16A, AFAP1L2, ECM1, ABHD12, WLS, CASP4, DDOST, COL4A6, WIPI1, LBP, PBXIP1, IRS1, BDNF, MTRNR2L4, RASL11A, NFE2L2, SIK2, EPHB2, NINJ1, ZFPM2, CCDC68, MAFK, EDNRA, ARHGAP6, ACTG2,
RGCC, NKX3-2, PIEZO2, DPY19L3, HMGCLL1, CHAC1, MEGF9, STOX2, TREM2, TP53I3, SEMA3B, OBSCN, HYAL2, AVPI1, MAGED1, GALNT18, CD4, FILIP1L, SGSH, NRTN, JUP, EEPD1, ZNF106, RP11-1J11.1, APMAP,
SEL1L3, ANO1, PVR, GALNS, PDLIM1, TALDO1, MTRNR2L6, NLRP1, MYLK, TUBA1A, RAMP1, RHBDF1, EDIL3, SEMA6D, CTTNBP2, TMEM132A, COL4A2, FAT1, SMOX, PDK4, FAM107B, CADM1, ADAMTS9, HBG2, PIK3IP1,
C1QTNF7, RGS21, FRMPD4, SLC14A1, CABLES1, NRGN, NCSTN, IGFBP7, EPB41L5, NKD2, RBMS2, PC, CRACD, RRBP1, GPX3, NNAT, MAGED4, MARCKSL1, ELFN2, TP53I11, SPON2, PALLD, C1QTNF5, CFTR, TMEM200C
